Organism: Mus musculus
Source: MSigDB 2026.2.Mm, GO biological process

Members (133):
Acsl5 Ptgs2 Pnpla8 Akt1 Pla2g10 Drd4 Lhcgr Akt2 Slco1b2 Pmp2 Avpr1b Abcd3 Acsl3 Slc27a2 Lypla1 Crabp1 Lyn Fabp12 Slc22a22 Slc22a27 P2rx7 Cpt1b Atp5pf Fabp2 Fabp4
Slco3a1 Fabp6 Pla2g5 Slc25a20 Slc22a6 Slco2a1 Fabp1 Acsl4 Slc22a2 Slco4a1 Slc27a4 Abcc2 Nmb Kcnj8 Nos2 Pla2g2c Map2k6 Crot Ace Rbp1 Cyp4f15 P2ry2 Slco2b1 Ntsr1 Pla2g12b
Irs2 Apoe Pla2g1b Tnfsf11 Thbs1 Slc22a1 Drd2 Pla2g6 Slc22a30 Fabp7 Pla2g3 Slc43a3 Oc90 Zdhhc5 Arv1 Pla2g2d Slc27a5 Acsl6 Fabp9 Edn1 Eprs1 Cd36 Slc22a26 Rbp2 Fabp3
Got2 Anxa1 Pla2g2f Erfe Slc2a1 Ptges Spx Bdkrb2 Pla2g2e Il1b Abcc1 Acsl1 Pla2r1 Slc22a7 Pla2g4a Fis1 Slc27a6 Ppard Plin2 Pla2g4f Slc22a8 Ucp2 Abcd2 Proca1 Abcd4
Rps6kb1 Syk Slc22a19 Pparg Hrh3 Repin1 Tnfrsf11a Hrh2 Il1a Mapk9 Rbp7 Agtr2 Slc22a29 Slc27a1 Crabp2 Fabp5 Lep Slc22a28 Cpt2 Mfsd2a Kiss1r Pla2g12a Slc27a3 Hnf1a Abcc4
Nmur2 Abcd1 Drd3 Oxt Sstr4 Mif Slc5a8 Slc25a17

Gene set: GOBP_FATTY_ACID_TRANSPORT
fatty acid transport
Exact source: GO:0015908
